Asa Intolerant Asthma
Homo sapiens, Harmonizome dataset DisGeNET Gene-Disease Associations

Link: https://www.disgenet.org/browser/0/1/0/C0543699
Set type: disease
Association: gene-disease associations curated from genetic association studies
Measurement: genetic association by data aggregation from genome-wide association and other genetic association studies

Genes (9):
- ARSA (arylsulfatase A)
- CYSLTR1 (cysteinyl leukotriene receptor 1)
- ALOX5AP (arachidonate 5-lipoxygenase activating protein)
- TBXA2R (thromboxane A2 receptor)
- ALOX5 (arachidonate 5-lipoxygenase)
- HLA-DRB3 (major histocompatibility complex, class II, DR beta 3)
- LTC4S (leukotriene C4 synthase)
- HLA-DPA1 (major histocompatibility complex, class II, DP alpha 1)
- HLA-DPB1 (major histocompatibility complex, class II, DP beta 1)
